microRNA set: UGUGGAA
Species: Homo sapiens
Database: miEAA, miRBase Seed family mature

microRNAs (1):
- hsa-miR-6833-5p
